11-beta-Hydroxylase Deficiency (CYP11B1)
Homo sapiens, SMPDB, Enrichment Map gene sets

Identifier: SMP0000575

Genes (11):
CYP11A1, CYP11B1, CYP21A2, HSD3B2, AKR1D1, HSD3B1, CYP17A1, HSD11B1, CYP11B2, HSD11B2, AKR1C4
